Charcot-Marie-Tooth disease
Homo sapiens, DISEASES (Jensen lab), knowledge channel; confidence from 1 to 5

A neuromuscular disease that is characterized by a slowly progressive degeneration of the muscles of the foot, lower leg, hand and forearm.

Identifier: DOID:10595
Synonyms: Charcot Marie disease; Charcot Marie Tooth hereditary neuropathy; Charcot Marie Tooth muscular atrophy; Charcot Marie Tooth syndrome; CMT - Charcot-Marie-Tooth disease; hereditary areflexic dystasia
Parent terms: is a motor peripheral neuropathy; is a neuromuscular disease
Child terms with annotated genes: Charcot-Marie-Tooth disease type 2 (4); Charcot-Marie-Tooth disease type 3 (4)

Genes annotated directly: confidence 5, MedlinePlus | confidence 4, UniProtKB-KW (54):
AARS1, AIFM1, ATP1A1, BAG3, COX6A1, DHTKD1, DNM2, DYNC1H1, EGR2, FGD4, FIG4, GARS1, GDAP1, GJB1, GNB4, HARS1, HK1, HSPB1, HSPB8, IGHMBP2, INF2, KARS1, KIF1B, LITAF, LMNA,
LRSAM1, MARS1, MED25, MFN2, MME, MORC2, MPV17, MTMR2, NAGLU, NDRG1, NEFH, NEFL, PDK3, PLEKHG5, PMP22, PRPS1, PRX, RAB7A, SBF1, SBF2, SH3TC2, SLC12A6, SLC25A46, SPG11, SURF1,
TRIM2, TRPV4, VCP, YARS1

Genes annotated directly: confidence 5, MedlinePlus (24):
BSCL2 KIF5A COA7 DCTN2 DNAJB2 DRP2 ATP7A DCTN1 WARS1 MCM3AP SCO2 CNTNAP1 ARHGEF10 SGPL1 SIGMAR1 SPTLC1 DNMT1 SETX MT-ATP6 JPH1 HINT1 ABHD12 HSPB3 PTRH2

Genes annotated directly: confidence 4, UniProtKB-KW (9):
GBF1, CADM3, ITPR3, CFAP276, PMP2, JAG1, FBLN5, POLR3B, PDXK

Further genes annotated to more specific terms (1):
FBXO38
